# Alpha Linolenic Acid and Linoleic Acid Metabolism

Organism: Rattus norvegicus
Source: PathWhiz, Enrichment Map gene sets
Note: members projected from human orthologs

Genes (4):
- Fads1 (fatty acid desaturase 1)
- Elovl5 (ELOVL fatty acid elongase 5)
- Elovl4 (ELOVL fatty acid elongase 4)
- Fads2 (fatty acid desaturase 2)

Identifier: PW000006
